Organism: Schizosaccharomyces pombe
Source: Gene Ontology annotations
Aspect: biological process
Evidence codes: IBA biological aspect of ancestor; IC inferred by curator; IEA electronic annotation; ISO sequence orthology

Genes annotated directly (4):
- trs65 (TRAPP complex subunit Trs65): involved in, IEA; IBA
- tmf1 (TATA element modulatory factor-like protein): involved in, ISO
- SPOM_SPAC824.09C (GTPase-activating protein): involved in, ISO
- trs120 (TRAPP complex subunit Trs120): involved in, IC; IBA

Genes annotated directly: involved in, IC (5):
bet5, trs20, trs23, trs31, trs33

Genes annotated directly: involved in, IEA (4):
- coy1 (CASP domain-containing family protein)
- cog5 (COG complex subunit Cog5)
- cog1 (COG complex subunit Cog1)
- cog6 (COG complex subunit Cog6)

Genes annotated directly: involved in, IBA (11):
- sec72 (Sec7 domain-containing protein sec72)
- sft1 (SNARE protein Sft1)
- sec71 (Sec7 domain-containing protein sec71)
- trs130 (TRAPP complex subunit Trs130)
- ryh1 (Rab family GTPase Ryh1)
- vti1 (SNARE protein Vti1)
- ykt6 (SNARE protein Ykt6)
- ret3 (coatomer zeta subunit protein)
- bet3 (TRAPP complex subunit Bet3)
- sec18 (secretory pathway protein Sec18)
- sec26 (coatomer beta subunit Sec26)

Further genes annotated to more specific terms (6):
gos1, dop1, cog4, cog8, cog3, cog2

GO term: intra-Golgi vesicle-mediated transport
The directed movement of substances within the Golgi, mediated by small transport vesicles. These either fuse with the cis-Golgi or with each other to form the membrane stacks known as the cis-Golgi reticulum (network).
Identifier: GO:0006891
Synonyms: intra-Golgi transport
Parent terms: is a Golgi vesicle transport
Child terms with annotated genes: retrograde transport, vesicle recycling within Golgi (8); inter-Golgi cisterna vesicle-mediated transport (1)
